# GO0007191 adenylate cyclase activating dopamine receptor signaling pathway

Organism: Mus musculus
Source: miEAA, miRWalk GO mature

microRNAs (9):
- mmu-miR-324-3p
- mmu-let-7d-5p
- mmu-miR-34b-5p
- mmu-miR-24-3p
- mmu-miR-19b-3p
- mmu-let-7b-5p
- mmu-miR-15a-5p
- mmu-miR-124-3p
- mmu-miR-301b-3p
